Transcription factor: PUT3 (Put3p)
Organism: Saccharomyces cerevisiae
Source: TFLink, small- and large-scale evidence

Targets (709):
AAC1, AAC3, AAD3, AAH1, ABP1, ABP140, ACH1, ACS2, ADE16, ADE17, ADH1, ADH2, ADH3, ADH4, ADH5, ADH7, ADY2, ADY3, AFT1, AGA1, AGA2, AHP1, AIM17, AIM19, AIM32,
AIM34, AIM41, AIM46, AKR1, AKR2, ALD2, ALD3, ALD5, ALF1, ALG3, ALP1, ALT1, AMD2, AMN1, APE1, APE3, APL5, APN2, ARA1, ARA2, ARC35, ARG1, ARG3, ARG4, ARI1,
ARN1, ARN2, ARO9, ASH1, ASK10, ATG20, ATG3, ATG32, ATG39, ATG41, ATP18, ATR1, ATX1, AVT3, AYR1, BAR1, BAT1, BAT2, BCD1, BDH1, BGL2, BLM10, BRF1, BRL1, BTS1,
BUD19, BUD21, BUD23, BUD27, BUD28, BUD9, BXI1, CAJ1, CAM1, CAX4, CBF2, CBR1, CCA1, CCC2, CCP1, CCW12, CDC19, CDC31, CHO1, CHS2, CHS7, CIS3, CLB2, CLB6, CLN1,
CLN2, CMP2, COG6, COT1, COX17, CPA1, CPR4, CRH1, CRR1, CSE4, CSI2, CSR1, CST6, CST9, CTH1, CTR1, CUP1-1, CUS1, CWP1, CYC1, CYS3, CYS4, DAK1, DAS1, DBP2,
DCS2, DFG16, DIA3, DIC1, DJP1, DMA1, DMA2, DPM1, DPP1, DPS1, DSE1, DSE4, DSF1, DSK2, DTR1, DUG1, DUR3, EBP2, ECM1, ECM18, ECM23, EDC2, EFM1, ELF1, ELO2,
ELO3, EMP46, ENB1, ENO1, ENO2, ENT2, ENT5, ENV9, EPS1, EPT1, ERG1, ERG13, ERG2, ERG3, ERG9, ERR3, ERV46, EXG1, EXO70, FAA1, FAF1, FAR3, FBA1, FCF2, FCY1,
FCY2, FET4, FIT2, FIT3, FKS3, FLO1, FMC1, FMO1, FMP42, FPR1, FRD1, FRE1, FRE3, FRE4, FRE5, FRE6, FRT1, FSH1, FTH1, FTR1, FUM1, FUN26, FUS1, FUS2, FZF1,
GAB1, GAS2, GAS3, GAS5, GCD10, GDE1, GDT1, GET2, GGA1, GGC1, GIC2, GIP3, GIR2, GLC7, GLO1, GMC1, GND2, GPI16, GPI17, GPI2, GPM2, GPX2, GRE3, GTO3, GTS1,
GTT3, GYP7, HAP2, HEK2, HHF1, HHO1, HMI1, HMLALPHA1, HMRA1, HMS1, HMX1, HNM1, HO, HOF1, HPF1, HRI1, HSP10, HSP104, HTA2, HUG1, HXK1, HXT1, HXT10, HXT11, HXT13,
HXT14, HXT17, HXT2, HXT3, HXT4, HXT6, HXT7, HXT9, IBD2, ICL1, ICT1, IDP2, IDP3, IES3, IKI1, ILV6, IMD2, IMD3, IME1, INH1, INO1, IOC4, IPK1, IPP1, IRC13,
IRC19, IRC24, IRC8, ISF1, ISU1, ISU2, IXR1, JEN1, JHD1, JIP4, KEL2, KEX1, KIP1, KRE1, KRE6, KRI1, LAC1, LAP2, LAS21, LAT1, LDS1, LEU1, LEU2, LPD1, LPX1,
LRP1, LSB3, LSM2, LSM5, LSM6, LSM7, LST4, LYP1, LYS1, LYS21, LYS9, MATALPHA1, MCA1, MCD1, MCH5, MCK1, MCT1, MDH2, MDL2, MDY2, MEF2, MEK1, MEP1, MET17, MF(ALPHA)1,
MF(ALPHA)2, MFA1, MFA2, MIC19, MID2, MIR1, MIX23, MMT1, MNN1, MNS1, MOG1, MOT1, MPC3, MRC1, MRP13, MRPL15, MRPL37, MRPL4, MRPS8, MRS4, MSA1, MSB2, MSG5, MSR1, MTC1,
MTM1, MTQ2, MUP3, MVD1, NAP1, NCE103, NDJ1, NDL1, NDT80, NIS1, NKP1, NMA2, NOP1, NOP10, NOP15, NOP16, NOP4, NOP53, NOP8, NPC2, NRD1, NRG2, NRM1, NRP1, OAC1,
OAZ1, OLE1, OM45, OPI10, OPI3, OST6, OXA1, PAC11, PAN6, PAU1, PAU14, PAU21, PAU23, PAU3, PAU6, PCI8, PCL1, PCL6, PCM1, PDB1, PDC1, PDC6, PDH1, PDR17, PDR18,
PEP4, PET9, PEX10, PEX11, PEX32, PEX5, PFK26, PGA2, PGA3, PGI1, PGK1, PHM6, PHO3, PHO81, PHO84, PIG2, PIL1, PIR1, PIR3, PKP1, PLB2, PMI40, PNS1, POM33, POR1,
POS5, PRB1, PRM1, PRM4, PRM5, PRM9, PRO3, PRP16, PRP38, PRX1, PRY1, PRY2, PSR1, PST2, PTR2, PUB1, PUS7, PUT1, PUT2, PUT3, PXL1, PXR1, PYK2, QDR2, RAD2,
RAD53, RAX1, RBL2, RCN2, RDR1, REX2, RGI2, RHO4, RIB1, RIB4, RIM21, RIX7, RKM5, RME1, RMR1, RNP1, RNR4, RNY1, RPA34, RPB10, RPC10, RPE1, RPI1, RPL11A, RPL16A,
RPL24A, RPL24B, RPL25, RPL26B, RPL27A, RPL27B, RPL29, RPL3, RPL31A, RPL33A, RPL33B, RPL35A, RPL35B, RPL36A, RPL37A, RPL37B, RPL41A, RPL41B, RPL42A, RPL42B, RPL43B, RPL4A, RPL8A, RPN10, RPN13,
RPP0, RPP1A, RPS10A, RPS10B, RPS17B, RPS1A, RPS1B, RPS20, RPS21A, RPS21B, RPS23A, RPS26A, RPS26B, RPS27A, RPS27B, RPS29A, RPS29B, RPS30A, RPS30B, RPS6A, RPS6B, RRD1, RRI2, RRN5, RRP17,
RRP5, RRT14, RSA3, RSM19, RTC2, RTG2, SAD1, SAG1, SAM1, SAM2, SAM3, SBH2, SBP1, SCC4, SCP1, SCS3, SCW10, SCW11, SCW4, SDH4, SDO1, SDP1, SDS23, SDS24, SDT1,
SEC3, SEC61, SEC9, SED1, SFG1, SFM1, SFT1, SIA1, SIL1, SIM1, SIT1, SKG6, SLM1, SLS1, SLY41, SNF7, SNX4, SOD1, SOF1, SOL2, SPB1, SPC2, SPI1, SPL2, SPO16,
SPO20, SPO77, SPP2, SPT4, SQT1, SRB7, SRL1, SSH1, SSP1, SSS1, SST2, SSU1, STB4, STE2, STE24, STE3, STE6, STL1, STM1, STO1, STP3, SUE1, SUI1, SUL1, SUT2,
SVS1, SWD2, SWI5, SYN8, TAF1, TAH11, TDA4, TDA7, TDH1, TDH2, TDH3, TEF1, TEF4, TFB3, TFG1, TFG2, TFS1, TGL2, THI4, THI74, THO1, THR1, TIF11, TIM10, TIM12,
TIM50, TIP1, TIP20, TIP41, TIR2, TIR3, TIR4, TIS11, TMA16, TMA17, TOA1, TOM6, TOM7, TOP1, TOS2, TOS6, TPC1, TPI1, TPK2, TPO5, TRR1, TRX1, TRX2, TSA1, TSC10,
TSC13, TUB1, TUB2, TUB4, TWF1, TY1B-ER1, TY2A-LR1, TY2B-LR1, TY3A-G, TY3B-I, TYS1, UBP7, UBX7, UGP1, UIP3, UME1, URA1, URA3, URA4, URB1, URM1, USO1, USV1, UTH1, UTR4,
VMA16, VMA7, VMR1, VPS73, VRG4, VTC3, WSC2, WSC3, WTM1, WTM2, YAR1, YBT1, YHB1, YHK8, YHP1, YIF1, YIH1, YIP1, YIP4, YKE4, YKU70, YMD8, YND1, YOX1, YPK2,
YPS5, YPT53, YTA6, YTM1, ZEO1, ZRT2, ZRT3, ZTA1, ZUO1
